# spliceosome-depend formation of circular RNA

Organism: Macaca mulatta
Source: Gene Ontology annotations
Aspect: biological process
Evidence codes: IEA electronic annotation

Formation of circular RNAs (circRNAs) by back-splicing circularization of pre-mRNAs in a spliceosome-dependent process.

Genes annotated directly: involved in, IEA (4):
ILF3, QKI, RBM20, ZC3H14

Identifier: GO:0160091
Parent terms: is a mRNA splicing, via spliceosome
